negative regulation of dendritic cell antigen processing and presentation
Macaca mulatta, Gene Ontology annotations

Any process that stops, prevents, or reduces the frequency, rate, or extent of dendritic cell antigen processing and presentation.

Identifier: GO:0002605
Synonyms: down regulation of dendritic cell antigen processing and presentation; down-regulation of dendritic cell antigen processing and presentation; downregulation of dendritic cell antigen processing and presentation
Parent terms: is a negative regulation of antigen processing and presentation; is a regulation of dendritic cell antigen processing and presentation
Regulates: negatively regulates dendritic cell antigen processing and presentation
Aspect: biological process
Evidence codes: IEA electronic annotation

Genes annotated directly (1):
- THBS1 (thrombospondin 1): involved in, IEA
